Set: VITAMIN K3
Species: Homo sapiens
Database: Harmonizome dataset DGIdb Drug Targets 2026
Link: https://dgidb.org/results?searchType=drug&searchTerms=VITAMIN K3
Set type: drug
Association: protein-drug associations by data aggregation and curation
Measurement: association by data aggregation

Genes (29):
- VKORC1L1 (vitamin K epoxide reductase complex subunit 1L1)
- PROZ (protein Z, vitamin K dependent plasma glycoprotein)
- GGCX (gamma-glutamyl carboxylase)
- VKORC1 (vitamin K epoxide reductase complex subunit 1)
- AOX1 (aldehyde oxidase 1)
- PROS1 (protein S)
- PROC (protein C, inactivator of coagulation factors Va and VIIIa)
- F7 (coagulation factor VII)
- NQO2 (N-ribosyldihydronicotinamide:quinone dehydrogenase 2)
- MAOB (monoamine oxidase B)
- MAOA (monoamine oxidase A)
- NQO1 (NAD(P)H quinone dehydrogenase 1)
- F9 (coagulation factor IX)
- HBB (hemoglobin subunit beta)
- F2 (coagulation factor II, thrombin)
- F10 (coagulation factor X)
- BLM (BLM RecQ like helicase)
- PPARD (peroxisome proliferator activated receptor delta)
- ATXN2 (ataxin 2)
- ALDH1A1 (aldehyde dehydrogenase 1 family member A1)
- MAPT (microtubule associated protein tau)
- TP53 (tumor protein p53)
- CYP2C19 (cytochrome P450 family 2 subfamily C member 19)
- VDR (vitamin D receptor)
- CYP1A2 (cytochrome P450 family 1 subfamily A member 2)
- CYP2D6 (cytochrome P450 family 2 subfamily D member 6 (gene/pseudogene))
- NFE2L2 (NFE2 like bZIP transcription factor 2)
- EHMT2 (euchromatic histone lysine methyltransferase 2)
- AR (androgen receptor)
